# Eosinophil Peripheral Blood Human

Organism: Homo sapiens
Source: Enrichr library CellMarker 2024
Set type: marker genes of a cell type
Resource: http://bio-bigdata.hrbmu.edu.cn/CellMarker/

Genes (12):
CD14, CD33, CD69, CEACAM8, FCGR3A, FUT4, IL13, IL3RA, IL4, IL5, PTPRC, SIGLEC8
